Set: pharynx
Species: Danio rerio
Database: FishEnrichr library Phenotype GeneRIF Predicted zscore
Set type: genes predicted for the term from their co-expression with genes already linked to it

Genes (75):
- ackr3b (atypical chemokine receptor 3b)
- ajuba (ajuba LIM protein)
- akap12b (A-kinase anchoring protein 12b)
- akt2 (AKT serine/threonine kinase 2)
- alcamb (activated leukocyte cell adhesion molecule b)
- amotl2a (angiomotin like 2a)
- arf1 (ARF GTPase 1)
- bmp2b (bone morphogenetic protein 2b)
- bms1 (BMS1 ribosome biogenesis factor)
- cemip2 (cell migration inducing hyaluronidase 2)
- cers2b (ceramide synthase 2b)
- cldne (claudin e)
- ctcf (CCCTC-binding factor (zinc finger protein))
- ctnna1 (catenin alpha 1)
- cyp26a1 (cytochrome P450 family 26 subfamily A member 1)
- ddx39ab (DExD-box helicase 39Ab)
- dld (deltaD)
- dlx3b (distal-less homeobox 3b)
- dusp6 (dual specificity phosphatase 6)
- dvl2 (dishevelled segment polarity protein 2)
- efnb2b (ephrin B2b)
- elavl1a (ELAV like RNA binding protein 1a)
- ephb4b (eph receptor B4b)
- esco2 (establishment of sister chromatid cohesion N-acetyltransferase 2)
- etv4 (ETS variant transcription factor 4)
- fbl (fibrillarin rRNA 2'-O-methyltransferase)
- fgf3 (fibroblast growth factor 3)
- fgfr1a (fibroblast growth factor receptor 1a)
- frem1b (Fras1 related extracellular matrix 1b)
- fzd7a (frizzled class receptor 7a)
- fzd7b (frizzled class receptor 7b)
- gata5 (GATA binding protein 5)
- gata6 (GATA binding protein 6)
- gpc4 (glypican 4)
- gsc (goosecoid)
- gspt1l (G1 to S phase transition 1, like)
- hdac1 (histone deacetylase 1)
- id1 (inhibitor of DNA binding 1, HLH protein)
- igf2bp1 (insulin like growth factor 2 mRNA binding protein 1)
- irx7 (iroquois homeobox 7)
- ism1 (isthmin 1)
- klf17 (KLF transcription factor 17)
- krt8 (keratin 8)
- lamb1a (laminin subunit beta 1a)
- lfng (LFNG O-fucosylpeptide 3-beta-N-acetylglucosaminyltransferase)
- lft1 (lefty1)
- metap2b (methionyl aminopeptidase 2b)
- ncaph (non-SMC condensin I complex, subunit H)
- net1 (neuroepithelial cell transforming 1)
- nog1 (noggin 1)
- nucleolin (nucleolin multifunctional protein)
- panx1a (pannexin 1a)
- pard6gb (par-6 family cell polarity regulator gamma b)
- rad21a (RAD21 cohesin complex component a)
- rarab (retinoic acid receptor, alpha b)
- rbmx (RNA binding motif protein X-linked)
- ror2 (receptor tyrosine kinase-like orphan receptor 2)
- ruvbl2 (RuvB-like AAA ATPase 2)
- ryk (receptor like tyrosine kinase)
- sae1 (SUMO1 activating enzyme subunit 1)
- sall4 (spalt-like transcription factor 4)
- selenoh (selenoprotein H)
- sfrp1a (secreted frizzled-related protein 1a)
- smarca4a (SWI/SNF related BAF chromatin remodeling complex subunit ATPase 4a)
- smo (smoothened, frizzled class receptor)
- snai1a (snail family zinc finger 1a)
- snu13b (SNU13 homolog, small nuclear ribonucleoprotein b (U4/U6.U5))
- ssrp1a (structure specific recognition protein 1a)
- sulf1 (sulfatase 1)
- tdgf1 (teratocarcinoma-derived growth factor 1)
- vangl2 (VANGL planar cell polarity protein 2)
- wls (Wnt ligand secretion mediator)
- wnt5b (wingless-type MMTV integration site family, member 5b)
- yap1 (Yes1 associated transcriptional regulator)
- ybx1 (Y box binding protein 1)
